Adenosine amine congener
Homo sapiens, Probes & Drugs

Targets (5):
- ADORA1 (adenosine A1 receptor): biochemical pActivity 9.07; cellular pActivity 7.98
- ADORA2A (adenosine A2a receptor): cellular pActivity 6.43
- ADORA3 (adenosine A3 receptor): cellular pActivity 7.91
- AMPC: biochemical pActivity 4.2
- RXFP1 (relaxin family peptide receptor 1): biochemical pActivity 5.85
